microRNA set: mir-373
Organism: Homo sapiens
Source: miEAA, miRBase Family precursor

microRNAs (1):
- hsa-mir-373
